Organism: Homo sapiens
Source: miEAA, miRTarBase mature

microRNAs (7):
hsa-miR-383-3p hsa-miR-6806-5p hsa-miR-6716-5p hsa-miR-3622b-5p hsa-miR-3617-3p hsa-miR-3065-3p hsa-miR-34a-3p

microRNA set: MRPL41
